Organism: Mus musculus (genes given as human orthologs)
Source: Harmonizome dataset MPO Gene-Phenotype Associations
Set type: phenotype
Association: gene-phenotype associations from phenotyping studies of knockout mice
Measurement: association by various assays depending on phenotype

Genes (45):
- BCL3 (BCL3 transcription coactivator)
- FNIP1 (folliculin interacting protein 1)
- CD79A (CD79a molecule)
- SH3BP2 (SH3 domain binding protein 2)
- HAX1 (HCLS1 associated protein X-1)
- ATP11C (ATPase phospholipid transporting 11C (ATP11C blood group))
- TRAF3IP2 (TRAF3 interacting protein 2)
- VAV1 (vav guanine nucleotide exchange factor 1)
- ARID3A (AT-rich interaction domain 3A)
- NFKBIA (NFKB inhibitor alpha)
- LTA (lymphotoxin alpha)
- TNFRSF13C (TNF receptor superfamily member 13C)
- ST6GAL1 (ST6 beta-galactoside alpha-2,6-sialyltransferase 1)
- NFKB2 (nuclear factor kappa B subunit 2)
- PTPN22 (protein tyrosine phosphatase non-receptor type 22)
- MTOR (mechanistic target of rapamycin kinase)
- PRKCD (protein kinase C delta)
- ZBTB1 (zinc finger and BTB domain containing 1)
- SPPL2A (signal peptide peptidase like 2A)
- BMAL1 (basic helix-loop-helix ARNT like 1)
- CD36 (CD36 molecule (CD36 blood group))
- BCL2L11 (BCL2 like 11)
- TNFSF13B (TNF superfamily member 13b)
- BTK (Bruton tyrosine kinase)
- SYK (spleen associated tyrosine kinase)
- FAS (Fas cell surface death receptor)
- CD79B (CD79b molecule)
- PTPRC (protein tyrosine phosphatase receptor type C)
- CD22 (CD22 molecule)
- SPNS2 (SPNS lysolipid transporter 2, sphingosine-1-phosphate)
- ERG (ETS transcription factor ERG)
- PLCG2 (phospholipase C gamma 2)
- IRF8 (interferon regulatory factor 8)
- BLNK (B cell linker)
- SH2D1A (SH2 domain containing 1A)
- AKAP13 (A-kinase anchoring protein 13)
- LYN (LYN proto-oncogene, Src family tyrosine kinase)
- FLI1 (Fli-1 proto-oncogene, ETS transcription factor)
- TNFRSF13B (TNF receptor superfamily member 13B)
- IGHM (immunoglobulin heavy constant mu)
- NPY1R (neuropeptide Y receptor Y1)
- MS4A1 (membrane spanning 4-domains A1)
- BMF (Bcl2 modifying factor)
- EPS15 (epidermal growth factor receptor pathway substrate 15)
- DLK1 (delta like non-canonical Notch ligand 1)

Gene set: abnormal transitional stage b cell morphology
any structural anomaly of an immature B cell of an intermediate stage between the pre-B cell stage and the mature naive stage; transitional B cells express surface immunoglobulin, and are subject to the process of B cell selection (Mammalian Phenotype Ontology, MP_0008188)
Link: http://www.informatics.jax.org/searches/Phat.cgi?id=MP:0008188
